Organism: Canis lupus familiaris
Source: Gene Ontology annotations
Aspect: biological process
Evidence codes: IBA biological aspect of ancestor; IEA electronic annotation

Genes annotated directly (2):
- SCAF8 (SR-related CTD associated factor 8): involved in, IEA
- SCAF4 (SR-related CTD associated factor 4): involved in, IBA; IEA

GO term: negative regulation of termination of RNA polymerase II transcription, poly(A)-coupled
Any process that stops, prevents or reduces the frequency, rate or extent of termination of RNA polymerase II transcription, poly(A)-coupled.
Identifier: GO:2000805
Parent terms: is a negative regulation of termination of RNA polymerase II transcription; is a regulation of termination of RNA polymerase II transcription, poly(A)-coupled
Regulates: negatively regulates termination of RNA polymerase II transcription, poly(A)-coupled
